# intracellular iron ion homeostasis

Organism: Xenopus tropicalis
Source: Gene Ontology annotations
Aspect: biological process
Evidence codes: IBA biological aspect of ancestor; IEA electronic annotation; ISS sequence or structural similarity

A homeostatic process involved in the maintenance of a steady state level of iron ions within a cell.

Genes annotated directly (5):
- bola2B (bolA family member 2B): acts upstream of or within, IEA | involved in, IBA
- fbxl5 (F-box and leucine-rich repeat protein 5): acts upstream of or within, IEA; ISS
- ireb2 (iron responsive element binding protein 2): acts upstream of or within, ISS | involved in, IBA
- scara5 (scavenger receptor class A member 5): acts upstream of or within, IEA | involved in, IBA
- tfrc (transferrin receptor): acts upstream of or within, IEA | involved in, IBA

Genes annotated directly: acts upstream of or within, IEA (9):
MGC76132 ncoa4 MGC75752 MGC79725 hamp fth1 fxn fthi hamp2

Genes annotated directly: involved in, IBA (10):
abcb7, aco1, cisd1, cyb561, cybrd1, frrs1, glrx3, iscu, slc11a1, slc11a2

Further genes annotated to more specific terms (2):
slc39a14, tfr2

Identifier: GO:0006879
Synonyms: cellular iron ion homeostasis
Parent terms: is a intracellular monoatomic cation homeostasis; is a inorganic ion homeostasis
Child terms with annotated genes: iron import into cell (2)
